small nuclear ribonucleoprotein complex
Sus scrofa, Gene Ontology annotations

A ribonucleoprotein complex that contains at least one RNA of the small nuclear RNA (snRNA) class and as well as its associated proteins. These are typically named after the snRNA(s) they contain, e.g. U1 snRNP, U4/U6 snRNP, or 7SK snRNP. Many, of these complexes become part of the spliceosome involved in splicing of nuclear mRNAs. Others are involved in regulation of transcription elongation or 3'-end processing of replication-dependent histone pre-mRNAs.

Identifier: GO:0030532
Synonyms: small nuclear ribonucleoprotein; snRNP
Parent terms: is a Sm-like protein family complex; is a nuclear protein-containing complex; is a ribonucleoprotein complex
Child terms with annotated genes: U7 snRNP (6); spliceosomal snRNP complex (78); 7SK snRNP (2)
Aspect: cellular component
Evidence codes: IEA electronic annotation

Genes annotated directly: part of, IEA (7):
- ARFGEF1 (ADP ribosylation factor guanine nucleotide exchange factor 1)
- SLU7 (SLU7 homolog, splicing factor)
- SNRNP200 (small nuclear ribonucleoprotein U5 subunit 200)
- SNRPA1 (small nuclear ribonucleoprotein polypeptide A')
- SNRPD2 (small nuclear ribonucleoprotein D2 polypeptide)
- SNRPF (small nuclear ribonucleoprotein polypeptide F)
- SNRPG (small nuclear ribonucleoprotein polypeptide G)

Further genes annotated to more specific terms (78):
- LSM7 (LSM7 homolog, U6 small nuclear RNA and mRNA degradation associated)
- SF3A2 (splicing factor 3a subunit 2)
- LSM10 (LSM10, U7 small nuclear RNA associated)
- SF3B6 (splicing factor 3b subunit 6)
- LUC7L2 (LUC7 like 2, pre-mRNA splicing factor)
- SNRPD1 (small nuclear ribonucleoprotein D1 polypeptide)
- PRPF18 (pre-mRNA processing factor 18)
- LARP7 (La ribonucleoprotein 7, transcriptional regulator)
- ZRSR2 (zinc finger CCCH-type, RNA binding motif and serine/arginine rich 2)
- LSM11 (LSM11, U7 small nuclear RNA associated)
- HTATSF1 (HIV-1 Tat specific factor 1)
- PHF5A (PHD finger protein 5A)
- SF3B3 (splicing factor 3b subunit 3)
- SNRNP70 (small nuclear ribonucleoprotein U1 subunit 70)
- LSM2 (LSM2 homolog, U6 small nuclear RNA and mRNA degradation associated)
- PRPF31 (pre-mRNA processing factor 31)
- SNRPE (small nuclear ribonucleoprotein polypeptide E)
- LOC100624586 (small nuclear ribonucleoprotein-associated protein B)
- PDCD7 (programmed cell death 7)
- SF3B5 (splicing factor 3b subunit 5)
- U2SURP (U2 snRNP associated SURP domain containing)
- SNRNP35 (small nuclear ribonucleoprotein U11/U12 subunit 35)
- SNRNP40 (small nuclear ribonucleoprotein U5 subunit 40)
- LSM8 (LSM8 homolog, U6 small nuclear RNA associated)
- SNRPA (small nuclear ribonucleoprotein polypeptide A)
- SF3A1 (splicing factor 3a subunit 1)
- TXNL4A (thioredoxin like 4A)
- SNRPD3 (small nuclear ribonucleoprotein D3 polypeptide)
- RBMX2 (RNA binding motif protein X-linked 2)
- ZMAT2 (zinc finger matrin-type 2)
- LSM4 (LSM4 homolog, U6 small nuclear RNA and mRNA degradation associated)
- LSM5 (LSM5 homolog, U6 small nuclear RNA and mRNA degradation associated)
- A0A287BAW7
- CD2BP2 (CD2 cytoplasmic tail binding protein 2)
- A0A286ZN63
- PRPF4 (pre-mRNA splicing tri-snRNP complex factor PRPF4)
- SNRPB2 (small nuclear ribonucleoprotein polypeptide B2)
- A0A287AJR4
- SART3 (spliceosome associated factor 3, U4/U6 recycling protein)
- SF3B1 (splicing factor 3b subunit 1)
- RBM42 (RNA binding motif protein 42)
- LOC100620274 (U5 small nuclear ribonucleoprotein TSSC4)
- RNPC3 (RNA binding region (RNP1, RRM) containing 3)
- SF3B4 (splicing factor 3b subunit 4)
- SNRPN (small nuclear ribonucleoprotein polypeptide N)
- ZMAT5 (zinc finger matrin-type 5)
- PRPF8 (pre-mRNA processing factor 8)
- LUC7L3 (LUC7 like 3 pre-mRNA splicing factor)
- SNU13 (small nuclear ribonucleoprotein 13)
- LSM3 (LSM3 homolog, U6 small nuclear RNA and mRNA degradation associated)
- HEXIM1 (HEXIM P-TEFb complex subunit 1)
- PRPF3 (pre-mRNA processing factor 3)
- A0A287AVU1
- A0A286ZN96
- SF3A3 (splicing factor 3a subunit 3)
- SNRPC (small nuclear ribonucleoprotein polypeptide C)
- ZCRB1 (zinc finger CCHC-type and RNA binding motif containing 1)
- CEP97 (centrosomal protein 97)
- SNRNP27 (small nuclear ribonucleoprotein U4/U6.U5 subunit 27)
- SNRNP48 (small nuclear ribonucleoprotein U11/U12 subunit 48)
- AAR2 (AAR2 splicing factor)
- A0A287B019
- A0A287AZB7
- PRPF6 (pre-mRNA processing factor 6)
- Sus scrofa (pig) U4 spliceosomal RNA (ENSSSCG00000044578.1, ENSSSCG00030019557.1, ENSSSCG00045021534.1, ENSSSCG00055015279.1)
- SART1 (spliceosome associated factor 1, recruiter of U4/U6.U5 tri-snRNP)
- A0A8W4FMA1
- DDX23 (DEAD-box helicase 23)
- EFTUD2 (elongation factor Tu GTP binding domain containing 2)
- SF3B2 (splicing factor 3b subunit 2)
- A0A8W4F6S3
- PRPF40B (pre-mRNA processing factor 40 homolog B)
- LOC100738508 (thioredoxin-like protein 4B)
- LUC7L (LUC7 like)
- PRPF39 (pre-mRNA processing factor 39)
- Sus scrofa (pig) U2 spliceosomal RNA (multiple genes)
- USP39 (ubiquitin specific peptidase 39)
- Sus scrofa (pig) U1 spliceosomal RNA (multiple genes)
